microRNA set: NAD+- protein-aspartate ADP-ribosyltransferase activity (GO:0140806)
Species: Rattus norvegicus
Database: miEAA, GO Annotations indirect mature

microRNAs (2):
rno-miR-7a-5p rno-miR-7b
